Organism: Homo sapiens
Source: DisGeNET, all sources
Class: Disease or Syndrome

Score below 0.1, mostly text-mined (39):
IL10, ADRB2, ATOH1, CRP, CSF2, FCER2, IFNG, IFNGR1, IL1A, IL1B, IL3, IL5, IL6, IL9, IL9R, IL15, IL15RA, IRF4, LGALS1, LGALS3, TACSTD2, MPO, NOS2, SERPINA1, S100A12,
SCO1, THBS1, TNFSF10, CHP1, DKK1, CHORDC1, COQ2, MYDGF, LGALS14, IL21, IL25, IL33, PDIK1L, NCF1

Disease: Parasitic infection
UMLS: C0747256
